Organism: Homo sapiens
Source: Harmonizome dataset GeneSigDB Published Gene Signatures
Set type: PubMedID
Association: gene-PubMedID associations by PubMedID of publication reporting gene signature
Measurement: association by data aggregation

Genes (9):
VMP1, HIC2, GSTT1, FASN, MYL1, TDRD9, PI4KA, TCEAL9, PLA2G2A

Gene list: 15073113-Table6
Study: PMID:15073113
Link: http://genesigdb.org/genesigdb/signaturedetail.jsp?signatureId=15073113-Table6
